positive regulation of granulocyte chemotaxis (GO:0071624)
Homo sapiens, miEAA, GO Annotations indirect mature

microRNAs (3):
hsa-miR-16-5p, hsa-miR-193b-3p, hsa-miR-26b-5p
